ARID5B (AT-rich interaction domain 5B)
Homo sapiens, ChEA3 tissue library, other lower GI

Content: genes co-expressed with the factor in samples of this tissue

Co-expressed genes (300):
PTPN14, SNX29, DDX52, AHNAK2, CLIP1, C12orf75, MAP4K4, CD44, MTF1, TRNP1, AMIGO2, DEGS1, STC1, LEPROT, ZC3HAV1, CD55, FOXO1, SLC60A1, MAP3K5, FARP1, DRAM1, FOXP1, FICD, CLEC4E, GADD45A,
RETREG1, RAD54L2, VPS41, PXK, MITF, SLC15A4, ADGRF1, FGF7, AVIL, SRD5A3, DEPP1, CATSPERB, MINDY2, DENND10, PRDM2, C6orf141, ANKRD55, MAPK6, ARHGAP29, TTPAL, GBP2, PCDH17, IRX3, SASH1, TGFB2,
EVC, ZNFX1, FBXL20, EEA1, TUT7, MYOF, SPOCK1, PHYHIPL, EXPH5, C2CD4A, RAB9A, GRAMD1C, CEMIP, AAK1, ARHGEF28, AL022397.1, C2CD4B, FAM124A, SYT14, CXCL14, LEO1, ALG2, AIMP1, AC012065.5, ASAP1,
PCDHGA12, STS, PTPRR, HRH1, RP5-878I13.2, CYB5B, PCDHGA7, AGPAT5, LIX1L, RP11-730A19.9, PLAAT3, HIF1A, AC108938.5, S1PR3, SYPL2, HAL, GPNMB, PHAF1, ARG2, PCDHGA4, SIK2, ALDH1L2, MGST1, TMEM140, ARSB,
PCDHGA11, TJP1, RUNX1, SERINC4, HTR1B, PROSER2, INHBB, MBD2, MTND4P14, SWAP70, SLC35B4, THBS2, KLF17P2, B4GALNT3, ZMAT3, CLDN10, SDC4, KRCC1, DLGAP1, GJA3, PCDHGB1, PCDHGB5, MFHAS1, OSTM1, AK5,
BACE2, ZCCHC2, SLPI, PCDHGA10, NT5E, LOX, RNF39, LTBP2, TCN1, PRR16, INSYN2B, VAX2, FAM149A, AHRR, SPOCD1, MAP1LC3B, ULBP2, TTC39C, PDCD1LG2, KRTAP1-5, ITGA11, CA5B, F2R, CITED2, RP5-1142J19.2,
HNF1B, HNMT, RP11-383F6.1, RAB11A, SEPTIN11, SYTL5, SH2D4A, EDA2R, RND3, HOXD10, PPM1AP1, ITSN1, IDO2, IRX5, UBE2H, KCNK1, BDKRB2, ST3GAL1, PEDS1, NETO2, THSD7A, NNMT, YWHAQP6, PCDHGA9, C4BPA,
ZNF281, RHPN2, CLDN11, STAU2, SLC44A1, OSMR, CDA, PARVA, SLC7A11, PCDHGB7, MET, MTHFD1L, CDH13, PCNX2, VEGFC, PID1, ZDHHC18, PAX8, SERPINB8, VGLL3, PPP3CA, MACO1, SGTB, PCDHGA1, PSG5,
RPSAP51, PRRX1, NLN, SIX4, SLC7A2, RAB40B, LETM2, RAB3B, TEAD1, TMEM50A, SLC37A3, ANTXR1, IDO1, MTCL2, RP11-72M10.4, ARMC9, ATP6V1A, EDN1, RP11-1223D19.1, KDSR, POLR3GP1, SMAD3, PLEKHM1, PCDHGB2, RPRD2,
ACKR1, TOB1, DHRS3, HTR2B, PLBD2, OXTR, CYP2F2P, PAWR, SRP19, AXL, SLC7A14, ERC2, CTBP2P8, PSTK, GAST, KCND2, PCDHGA3, GRIA1, POFUT4, LAMA1, TIMP2, SLAMF6, ANKRD33B, KCNC4, VAT1L,
FOXL2NB, PCDHGA6, LITAF, CECR2, FOXB1, PPP2R3A, C1GALT1P2, GLIS3, RPLP1P13, GARS1, KLF6, PNPT1, NETO1, CASTOR3P, DPY19L2P5, USP47, TMPRSS13, SLC2A1, ZBTB43, DNAJC6, DYNLT3, PRRG1, NUPR1, TMEM127, MFF,
CSMD2, TRAM2, NRIP3, RP11-310H4.6, ID4, GDF15, WNK1, CD200, TRPM8, RP11-563H6.1, TNFRSF19, NUAK1, ATXN2, RP11-244H3.4, TFAP2C, TRPC4, IRX2-DT, GDF1, PWWP3B, GGT3P, HABP2, CLCF1, CCDC149, RP11-589M4.4, CSPG4P12
